Gene set: polar body extrusion after meiotic divisions
Species: Homo sapiens
Database: Harmonizome dataset GO Biological Process Annotations 2015
Description: The cell cycle process in which two small cells are generated, as byproducts destined to degenerate, as a result of the first and second meiotic divisions of a primary oocyte during its development to a mature ovum. One polar body is formed in the first division of meiosis and the other in the second division; at each division, the cytoplasm divides unequally, so that the polar body is of much smaller size than the developing oocyte. At the second division in which a polar body is formed, the polar body and the developing oocyte each contain a haploid set of chromosomes. (Gene Ontology, GO_0040038)
Link: http://amigo.geneontology.org/amigo/term/GO:0040038
Set type: biological process

Genes (4):
SPIRE2, PLK1, FMN2, SPIRE1
